Organism: Homo sapiens
Source: ChEA3 tissue library, muscle
Content: genes co-expressed with the factor in samples of this tissue

Co-expressed genes (300):
CHERP, BICRA, PTPN23, XAB2, CLASRP, CCDC9, KMT2B, SAFB, NOC4L, CCDC124, TUT1, WBP2, SYMPK, KRI1, EPN1, UBE2M, FBRSL1, DCAF15, MAP7D1, ZNF282, TJAP1, GGA3, PELP1, DNM2, CNOT3,
RNPEPL1, LRCH4, PRCC, SCRIB, REXO1, ANO8, CEP131, KLC2, POLRMT, SCAF1, ZNF777, FBRS, PRR12, GPS1, ZNF653, PTOV1, RNF167, MARK2, TSC2, MBD6, NCOR2, ATP6V0C, PPAN, UBALD1, EIF1,
EIF4G1, CIZ1, TAB1, PEX14, INTS1, PMF1-BGLAP, CTB-50L17.10, INPP5E, MIER2, USP20, TBC1D10B, MRPL4, ZNF212, TRMT1, INTS11, ULK1, ZNF414, TMEM161A, MED16, FIZ1, TSNARE1, RPAP1, SETD1A, CRACDL, RERE,
MARK4, MED25, OCEL1, PRPF6, SGF29, KHK, UBE2J2, TMEM39B, CCDC22, ZC3H3, INO80E, DAZAP1, TBL3, EIF2B4, HSPBP1, SHARPIN, ZNF335, RNF126, MCOLN1, PPP6R1, KIF17, TCEA2, MGRN1, WDR24, SYVN1,
TMEM175, DDX54, TERF2, LENG1, ZNF692, BRD4, DNAJC4, DMAP1, RANBP3, NAA80, THOP1, BCL2L12, ATN1, RP11-343C2.11, CABLES2, GMEB2, TMEM8B, AUP1, SNAPC4, TOR2A, PCIF1, ATG2A, COPS6, ZNF446, XRCC1,
ZNF384, MAP2K7, SGTA, CXXC1, TIMM44, AURKC, BLVRB, ANAPC2, PLA2G4B, CAMTA2, ZNF444, RASAL3, ARMC7, ZNF579, MIB2, SLC2A4RG, NELFB, GRK2, HEXD, DDX51, DLGAP4, CASKIN2, COASY, SF3A1, GIGYF1,
SCYL1, DNTTIP1, MAPKAPK2, NPRL3, RANBP10, SCAMP3, INTS15, POLL, ZNF865, DUS1L, LHPP, BAG6, MLST8, RAB11B, ATP5MF-PTCD1, YBX3, MYH14, SH3GL1P3, GAL3ST1, SPPL2B, CDIP1, UPF1, TUFM, RAD23A, DUS3L,
SPAG7, FUZ, NFIC, FAM234A, ENTREP3, ZAP70, LRRC23, ZBTB17, SF3A2, SF1, CDK11B, RALGDS, ACBD4, TRIP10, MUS81, MED24, CRTC2, ZC3H18, FZR1, TLE5, HCFC1, GPX4, ERAL1, IRF2BP1, HSF1,
RABL6, AKT1S1, RP11-793H13.10, PPT2, IMP4, ANKRD13B, AXIN1, PIAS4, RBM42, TMEM94, EVI5L, GSK3A, LRFN3, PARD6A, ZNF787, CIC, NCAPH2, PRRG2, RNF31, MLLT1, BRME1, ZHX1-C8orf76, LONP1, ILKAP, MBD1,
LRSAM1, POM121, PHRF1, TELO2, MEPCE, ATG9A, TBC1D13, PAF1, CD79B, SELENOO, TAF6, TMUB1, RNF220, CCDC97, HNRNPUL2-BSCL2, NT5C3AP1, RAB40C, ZNF775, MAP3K11, SUFU, MYBBP1A, ITPK1, CTDSP1, SRCAP, E4F1,
SBF1, CTF1, BRAT1, PMVK, TRMT2A, UBE2O, MAP1S, PRMT1, CSNK1G2, CCDC92, DENND1A, ZNF276, ATXN2L, CCAR2, ZSWIM9, WDTC1, TBC1D17, RP11-15K19.2, CC2D1A, FCN3, MAP2K2, CARM1, VAMP2, BAG3, RNF208,
ZNF316, USP21, RP11-497J7.2, RP3-369A17.6, MTMR14, GET4, BDP1P, SAFB2, YJU2, ZMIZ2, DTX2P1, SART1, RASGRP2, ATAD3A, SP2, AC002985.3, AC073109.2, LGI4, TOM1, IFRD2, PNPLA6, FXR2, ESS2, BTBD2, TAF4

Transcription factor: RFX1 (regulatory factor X1)
